Response to tocilizumab in rheumatoid arthritis
Homo sapiens, Harmonizome dataset GWAS Catalog SNP-Phenotype Associations

Link: https://www.ebi.ac.uk/gwas/search?query=Response to tocilizumab in rheumatoid arthritis
Set type: phenotype
Association: gene-phenotype associations by manual GWAS curation
Measurement: genetic association by data aggregation from genome-wide association and other genetic association studies

Genes (16):
- PSMA4 (proteasome 20S subunit alpha 4)
- SPSB1 (splA/ryanodine receptor domain and SOCS box containing 1)
- RIT2 (Ras like without CAAX 2)
- GALNT18 (polypeptide N-acetylgalactosaminyltransferase 18)
- LOC730100
- MDGA2 (MAM domain containing glycosylphosphatidylinositol anchor 2)
- ENOX1 (ecto-NOX disulfide-thiol exchanger 1)
- ZNF175 (zinc finger protein 175)
- SLC6A11 (solute carrier family 6 member 11)
- N4BP1 (NEDD4 binding protein 1)
- PHACTR3 (phosphatase and actin regulator 3)
- ETFA (electron transfer flavoprotein subunit alpha)
- LINC00452 (long independently transcribed non-coding RNA 452)
- LOC100130458
- RCHY1 (ring finger and CHY zinc finger domain containing 1)
- CYP4F23P (cytochrome P450 family 4 subfamily F member 23, pseudogene)
